microRNA set: DBIP1
Species: Homo sapiens
Database: miEAA, NPInter mature

microRNAs (15):
- hsa-miR-324-3p
- hsa-miR-133b
- hsa-miR-18b-5p
- hsa-miR-376b-3p
- hsa-miR-188-3p
- hsa-miR-877-3p
- hsa-miR-329-3p
- hsa-miR-18a-3p
- hsa-miR-376a-3p
- hsa-miR-149-3p
- hsa-miR-3064-3p
- hsa-miR-331-3p
- hsa-miR-4735-5p
- hsa-miR-6504-3p
- hsa-miR-376c-3p
